Set: regulation of cell junction assembly
Species: Homo sapiens
Database: Harmonizome dataset GO Biological Process Annotations 2015
Description: Any process that modulates the frequency, rate or extent of cell junction assembly. (Gene Ontology, GO_1901888)
Link: http://amigo.geneontology.org/amigo/term/GO:1901888
Set type: biological process

Genes (58):
MYO1C, SNAI2, APOD, LIMS1, ACE2, PTPRJ, DMTN, AGT, ACE, MMP14, SMAD3, DAPK3, THBS1, ROCK2, PKP2, ACVRL1, PPM1F, GREM1, RAP1B, EFNA5, ITGB1BP1, SLC9A1, S100A10, RAPGEF1, SDC4,
DLC1, TEK, WDPCP, COL16A1, SRC, PRKCH, SNAI1, BCAS3, VEGFA, MACF1, WNT4, SFRP1, KDR, TSC1, GJA1, RCC2, PRKACA, EPB41L5, FZD5, GPM6B, RAPGEF2, RHOD, ROCK1, PTK2, NEDD4L,
PTEN, HRG, RAC1, RAP1A, MYOC, CAV1, EPHA3, ARHGAP6
